Organism: Homo sapiens
Source: miEAA, GO Annotations indirect mature

microRNAs (102):
hsa-let-7a-5p, hsa-let-7b-5p, hsa-let-7c-5p, hsa-let-7d-5p, hsa-let-7e-5p, hsa-let-7f-5p, hsa-let-7g-5p, hsa-let-7i-5p, hsa-miR-1-3p, hsa-miR-1205, hsa-miR-1226-3p, hsa-miR-1252-3p, hsa-miR-125a-3p, hsa-miR-132-3p, hsa-miR-1321, hsa-miR-140-3p, hsa-miR-148b-3p, hsa-miR-155-5p, hsa-miR-17-5p, hsa-miR-182-5p, hsa-miR-1827, hsa-miR-190a-3p, hsa-miR-1910-3p, hsa-miR-198, hsa-miR-19a-3p,
hsa-miR-19b-3p, hsa-miR-202-3p, hsa-miR-20a-5p, hsa-miR-211-3p, hsa-miR-2467-3p, hsa-miR-26b-5p, hsa-miR-27b-3p, hsa-miR-297, hsa-miR-3065-5p, hsa-miR-30a-3p, hsa-miR-30a-5p, hsa-miR-3121-3p, hsa-miR-3149, hsa-miR-3163, hsa-miR-320c, hsa-miR-3529-3p, hsa-miR-3609, hsa-miR-3612, hsa-miR-3665, hsa-miR-377-5p, hsa-miR-379-3p, hsa-miR-380-3p, hsa-miR-410-3p, hsa-miR-411-3p, hsa-miR-4257,
hsa-miR-4263, hsa-miR-4270, hsa-miR-4276, hsa-miR-4302, hsa-miR-4418, hsa-miR-4441, hsa-miR-4450, hsa-miR-4458, hsa-miR-4495, hsa-miR-4500, hsa-miR-4528, hsa-miR-4537, hsa-miR-455-3p, hsa-miR-4637, hsa-miR-4640-3p, hsa-miR-4655-5p, hsa-miR-4735-5p, hsa-miR-4739, hsa-miR-4756-5p, hsa-miR-487b-3p, hsa-miR-491-5p, hsa-miR-5003-5p, hsa-miR-509-3-5p, hsa-miR-509-5p, hsa-miR-548c-3p,
hsa-miR-567, hsa-miR-5680, hsa-miR-576-5p, hsa-miR-6086, hsa-miR-648, hsa-miR-6499-3p, hsa-miR-650, hsa-miR-6511a-5p, hsa-miR-6516-5p, hsa-miR-657, hsa-miR-6733-3p, hsa-miR-675-3p, hsa-miR-6754-5p, hsa-miR-6756-5p, hsa-miR-6766-5p, hsa-miR-6777-5p, hsa-miR-6825-5p, hsa-miR-6832-3p, hsa-miR-6857-5p, hsa-miR-6889-5p, hsa-miR-7-1-3p, hsa-miR-7-2-3p, hsa-miR-766-5p, hsa-miR-8084, hsa-miR-92a-2-5p,
hsa-miR-92a-3p, hsa-miR-98-5p

microRNA set: positive regulation of transforming growth factor beta1 production (GO:0032914)
